microRNA set: GO0030030 cell projection organization
Species: Mus musculus
Database: miEAA, miRWalk GO mature

microRNAs (17):
mmu-let-7b-5p mmu-mir-100 mmu-miR-101a-3p mmu-miR-136-5p mmu-miR-149-5p mmu-miR-15a-5p mmu-miR-17-5p mmu-miR-181a-5p mmu-miR-223-3p mmu-miR-24-3p mmu-miR-297a-5p mmu-miR-324-3p mmu-miR-340-5p mmu-miR-541-5p mmu-miR-709 mmu-miR-7b-5p mmu-miR-9-5p
